Type ii pneumocyte, Lung
Mus musculus, singleCellBase

Papers: Murine single-cell RNA-seq reveals cell-identity- and tissue-specific trajectories of aging
Tissue: Lung

Markers, PMID 31754020 (1):
- Pdpn (podoplanin)
